SNORD62B (Homo sapiens): relations recorded in curated interaction databases

SNORD62B interacts with SIRT7 (BioGRID) [PMID 26867678].